Cell type: Neutrophil, Lung, Lung tumour
Species: Homo sapiens
Database: CellMarker 2.0
Cell Ontology: CL:0000775
Papers: The expanding landscape of inflammatory cells affecting cancer therapy. Nature biomedical engineering 2020 (PMID 32203281)
Tissue: Lung
Condition: Lung tumour

Marker genes (3):
- S100A9 (S100 calcium binding protein A9): review (PMID 32203281)
- S100A8 (S100 calcium binding protein A8): review (PMID 32203281)
- ADAM8 (ADAM metallopeptidase domain 8): review (PMID 32203281)
